Areflexia
Homo sapiens, Harmonizome dataset DisGeNET Gene-Phenotype Associations

Absence of neurologic reflexes such as the knee-jerk reaction. (Human Phenotype Ontology, HP_0001284)

Link: https://www.disgenet.org/browser/0/1/0/C1856694
Set type: phenotype
Association: gene-phenotype associations curated from genetic association studies
Measurement: genetic association by data aggregation from genome-wide association and other genetic association studies

Genes (25):
AGTPBP1, BIN1, DES, DKK1, DNAJC3, DNM2, FXN, GAN, GLE1, HSPB1, HSPB3, HSPB8, MAG, MTMR14, MYF6, ORAI1, PEX6, PRPS1, RNASEH1, RRM2B, RYR1, SMN1, SMN2, STIM1, TCAP
